axo-dendritic transport
Homo sapiens, miEAA, miRPathDB GO Biological process mature

microRNAs (7):
hsa-miR-15a-5p, hsa-miR-15b-5p, hsa-miR-214-3p, hsa-miR-493-3p, hsa-miR-625-3p, hsa-miR-7162-3p, hsa-miR-9-5p
